GWAS Catalog SNP-Phenotype Associations
Organism: Homo sapiens
Source: Harmonizome
SNP-phenotype association p-values curated from published GWAS

GIT2, NAALADL2, LOC101928516, DIRC3, EMP2, C4orf17 (Metabolite levels (MHPG))
RYR3, GRM8, MAST4 (Carotid atherosclerosis in HIV infection; disease cluster belonging to disease group cardiovascular (Genetic Association Database))
NCOR2, CHODL (Adverse response to chemotherapy (neutropenia/leucopenia) (all antimetabolite drugs))
WNT16, RIN3, FUBP3, WNT4 (Bone mineral density (paediatric, lower limb))
RASIP1, MIR9-2HG, ATXN2 (Retinal vascular caliber)
CD84 (Response to anti-TNF treatment in rheumatoid arthritis)
PVT1 (End-stage renal disease)
GCKR, IGF1 (Fasting insulin-related traits; A fasting blood insulin measurement is a measurement of insulin in the blood at a predetermined point after the patient has fasted (Experimental Factor Ontology, EFO_0004466))
ZFPM2 (Vascular endothelial growth factor levels)
TNFRSF13B, LINC01094, GCKR (Non-albumin protein levels)
EHD3, PLEKHA8 (Estradiol levels; Is a quantification of circulating estradiol a circulating steriod sex hormone. (Experimental Factor Ontology, EFO_0004697))
HNF1B, LOC643623, LOC101928765, ADAM12, CACNA2D3, LINGO2 (Endometrial cancer; A uterine cancer that is located_in tissues lining the uterus. (Human Disease Ontology, DOID_1380))
REEP3, ELOVL2, SLC7A2, SLC1A2 (Plasma omega-6 polyunsaturated fatty acid levels (adrenic acid))
SLC9A9 (Response to cholinesterase inhibitors in Alzheimer's disease)
ALG14, PKD2L1, GCKR, ZNF385D (Palmitic acid (16:0) plasma levels)
GRIN2B, NRXN3 (Brain structure (temporal lobe volume))
SLC2A9 (Cleft plate (environmental tobacco smoke interaction))
NAV2, SULF2, ADAMTS2 (Attention deficit hyperactivity disorder (time to onset); disease cluster belonging to disease group psych (Genetic Association Database))
FADS1, TMEM258, PDXDC1, TMEM39A, PTCHD4, SLC22A5 (Plasma omega-6 polyunsaturated fatty acid levels (arachidonic acid))
KLK3, MSMB (Prostate cancer (early onset))
TCHH, FRAS1, THADA, WNT10A (Hair morphology; Any measurable or observable characteristic related to the shape, structure, color, or pattern of the fine, keratinized filamentous growths arising from the epidermis of mammals. (Experimental Factor Ontology, EFO_0005038))
CR1, TMEM50A, MACO1, CR1L, RSRP1 (Erythrocyte sedimentation rate; Measurement of rate of settling of erythrocytes in anticoagulated blood. (Experimental Factor Ontology, EFO_0004304))
SORBS1, B3GALT5, PRKCE (Suicide risk)
TSBP1 (Lumiracoxib-related liver injury)
ITPRID1 (White matter hyperintensity volume in cerebral autosomal-dominant arteriopathy with subcortical infarcts and leukoencephalopathy)
ZNF536, LRIG1, ALPL (Adverse response to chemotherapy (neutropenia/leucopenia) (all platinum-based drugs))
PBX1, SYT6, NTN1 (Breast cancer (prognosis))
GAK (Parkinson's disease (familial); disease cluster belonging to disease group neurological (Genetic Association Database))
ENTPD6, CLEC16A, GLI3, TSLP (Allergic rhinitis; A rhinitis that is an allergic inflammation and irritation of the nasal airways involving sneezing, runny nose, nasal congestion, itching and tearing of the eyes caused by exposure to an allergen such as pollen, dust, mold, animal dander and droppings of cockroaches or house dust mites. (Human Disease Ontology, DOID_4481))
SOX6 (Obesity and osteoporosis; disease cluster belonging to disease group metabolic (Genetic Association Database))
